Organism: Mus musculus
Source: Enrichr library Allen Brain Atlas 10x scRNA 2021
Set type: marker genes of a cell type
Resource: https://portal.brain-map.org/

Up-regulated or higher (14):
1500009L16Rik, Acvr2a, Arhgef3, Cd164, Cldnd1, Gng12, Hivep1, Lrrtm2, Mcf2l, Mdga2, Ndn, Nhsl2, Oprm1, Xkr6

Down-regulated or lower (20):
Aff3, Cacna1c, Camk2n1, Cntn3, Csrnp3, Dpp6, Enox1, Epha6, Magi1, Mblac2, Rab3c, Rapgef4, Robo1, Slc2a13, Sntg1, Srgap3, Tcf4, Tenm4, Tmem191, Zeb2

Gene set: Mouse 342 L6b RHP
